Organism: Homo sapiens
Source: Enrichr library DisGeNET
Set type: genes associated with a disease
Resource: https://www.disgenet.org

Genes (48):
- TBC1D20 (TBC1 domain family member 20)
- XRCC4 (X-ray repair cross complementing 4)
- VPS13B (vacuolar protein sorting 13 homolog B)
- ARX (aristaless related homeobox)
- DOCK6 (dedicator of cytokinesis 6)
- NANS (N-acetylneuraminate synthase)
- TAF6 (TATA-box binding protein associated factor 6)
- POLR1D (RNA polymerase I and III subunit D)
- PEPD (peptidase D)
- TECPR2 (tectonin beta-propeller repeat containing 2)
- SMARCA2 (SWI/SNF related BAF chromatin remodeling complex subunit ATPase 2)
- KREMEN1 (kringle containing transmembrane protein 1)
- ERMARD (ER membrane associated RNA degradation)
- KMT2A (lysine methyltransferase 2A)
- ANKRD11 (ankyrin repeat domain 11)
- FGFR3 (fibroblast growth factor receptor 3)
- SMC3 (structural maintenance of chromosomes 3)
- EP300 (EP300 lysine acetyltransferase)
- SLC25A24 (solute carrier family 25 member 24)
- PACS1 (phosphofurin acidic cluster sorting protein 1)
- TCOF1 (treacle ribosome biogenesis factor 1)
- HDAC8 (histone deacetylase 8)
- RAB18 (RAB18, member RAS oncogene family)
- CREBBP (CREB binding lysine acetyltransferase)
- RPS6KA3 (ribosomal protein S6 kinase A3)
- TWIST1 (twist family bHLH transcription factor 1)
- DOCK7 (dedicator of cytokinesis 7)
- SMC1A (structural maintenance of chromosomes 1A)
- ARID1A (AT-rich interaction domain 1A)
- KCNJ8 (potassium inwardly rectifying channel subfamily J member 8)
- NSUN2 (NOP2/Sun RNA methyltransferase 2)
- RAB3GAP2 (RAB3 GTPase activating non-catalytic protein subunit 2)
- MAN2B1 (mannosidase alpha class 2B member 1)
- LIG4 (DNA ligase 4)
- SMARCE1 (SWI/SNF related BAF chromatin remodeling complex subunit E1)
- ABCC9 (ATP binding cassette subfamily C member 9)
- SETD5 (SET domain containing 5)
- POLR1C (RNA polymerase I and III subunit C)
- ASXL1 (ASXL transcriptional regulator 1)
- NIPBL (NIPBL cohesin loading factor)
- RAD21 (RAD21 cohesin complex component)
- SH2B1 (SH2B adaptor protein 1)
- SLC12A6 (solute carrier family 12 member 6)
- LRPPRC (leucine rich pentatricopeptide repeat containing)
- KLHL7 (kelch like family member 7)
- FGFR2 (fibroblast growth factor receptor 2)
- NBN (nibrin)
- FRMD4A (FERM domain containing 4A)

Gene set: Low anterior hairline
